Gene set: CAMK4
Species: Homo sapiens
Database: Harmonizome dataset KEA Substrates of Kinases
Description: calcium/calmodulin-dependent protein kinase IV. The product of this gene belongs to the serine/threonine protein kinase family, and to the Ca(2+)/calmodulin-dependent protein kinase subfamily. This enzyme is a multifunctional serine/threonine protein kinase with limited tissue distribution, that has been implicated in transcriptional regulation in lymphocytes, neurons and male germ cells. [provided by RefSeq, Jul 2008] (NCBI Entrez Gene Database, 814)
Link: http://www.ncbi.nlm.nih.gov/gene/814
Set type: kinase
Association: substrate-kinase associations from low-throughput or high-throughput phosphoproteomics data
Measurement: association by data aggregation

Genes (26):
CALM1, CALM3, CAMK1, CAMK2A, CAMK2G, CAMK4, CAMKK1, CAMKK2, CREB1, CREBBP, CREM, EP300, HDAC4, HDAC5, HNRNPL, IL6ST, NOS1, PHB2, PLN, PPM1F, PPP2R5C, PPP3R1, RELA, SPR, STMN1,
SYN1
